Organism: Mus musculus
Source: Rat Genome Database disease ontology annotations
Evidence codes: IAGP association of genotype and phenotype; ISO sequence orthology

Genes annotated directly (61):
- Abcb1a (ATP-binding cassette, sub-family B member 1A): ISO from CTD PMID:21325069
- Abcg2 (ATP binding cassette subfamily G member 2 (Junior blood group)): ISO from CTD PMID:21625222
- Alk (anaplastic lymphoma kinase): ISO from CTD PMID:22474449
- B2m (beta-2 microglobulin): ISO from CTD PMID:7688627
- Bcas2 (BCAS2 pre-mRNA processing factor): ISO from CTD PMID:27356265
- Bcl2 (B cell leukemia/lymphoma 2): ISO from CTD PMID:16081686
- Bcl2l2 (BCL2-like 2): disease progression, ISO PMID:28094768
- Bcl6 (B cell leukemia/lymphoma 6): ISO PMID:11821949 | disease progression, ISO PMID:15701085
- Braf (B-Raf proto-oncogene, serine/threonine kinase): ISO from ClinVar
- Card11 (caspase recruitment domain family, member 11): ISO PMID:18323416; ISO from CTD PMID:25049379
- Cat (catalase): ISO from CTD PMID:16081686
- Ccdc86 (coiled-coil domain containing 86): ISO from CTD PMID:23828858
- Cd22 (CD22 antigen): treatment, ISO PMID:25708834
- Cd40 (CD40 antigen): susceptibility, ISO PMID:20473910
- Cd79a (CD79A antigen (immunoglobulin-associated alpha)): ISO from CTD PMID:25049379
- Cd79b (CD79B antigen): ISO from CTD PMID:21173233; ISO PMID:25347427; ISO PMID:28803429 | severity, ISO PMID:31609782 | treatment, ISO PMID:25708834
- Cdk1 (cyclin dependent kinase 1): ISO from CTD PMID:19223503
- Cdkn2a (cyclin dependent kinase inhibitor 2A): ISO from CTD PMID:21325069
- Cltc (clathrin heavy chain): ISO from CTD PMID:22474449
- Dicer1 (dicer 1, ribonuclease type III): disease progression, ISO PMID:25195038
- Dnmt3a (DNA methyltransferase 3A): ISO from ClinVar PMID:25363760
- Ezh2 (enhancer of zeste 2 polycomb repressive complex 2 subunit): ISO from CTD PMID:20081860; ISO PMID:28438623
- Fas (Fas cell surface death receptor): ISO from CTD PMID:26192916
- Fcgr3 (Fc receptor, IgG, low affinity III): disease progression, ISO PMID:27282998
- Gli1 (GLI-Kruppel family member GLI1): ISO from CTD PMID:21625222
- Gstm1 (glutathione S-transferase, mu 1): treatment, ISO PMID:20303013
- Gstp1 (glutathione S-transferase, pi 1): susceptibility, ISO PMID:19338043
- Gstt1 (glutathione S-transferase, theta 1): severity, ISO PMID:20303013
- Icam1 (intercellular adhesion molecule 1): disease progression, ISO PMID:12598355
- Il21r (interleukin 21 receptor): ISO PMID:11821949
- Immp2l (IMP2 inner mitochondrial membrane peptidase-like (S. cerevisiae)): ISO from CTD PMID:27356265
- Irf4 (interferon regulatory factor 4): disease progression, ISO PMID:15701085
- Kmt2d (lysine (K)-specific methyltransferase 2D): ISO from CTD PMID:21804550
- Malt1 (MALT1 paracaspase): ISO from CTD PMID:21173233
- Mki67 (antigen identified by monoclonal antibody Ki 67): disease progression, ISO PMID:20919850
- Mthfr (methylenetetrahydrofolate reductase): susceptibility, ISO PMID:17712558
- Myc (Myc proto-oncogene, bHLH transcription factor): ISO from CTD PMID:27356265
- Myd88 (myeloid differentiation primary response gene 88): ISO from CTD PMID:25049379; ISO PMID:25347427; ISO PMID:28803429 | severity, ISO PMID:31609782
- Nectin2 (nectin cell adhesion molecule 2): ISO from CTD PMID:27356265
- Nom1 (nucleolar protein with MIF4G domain 1): ISO from CTD PMID:22474449
- Pdpk1 (3-phosphoinositide dependent protein kinase 1): ISO from CTD PMID:21173233
- Pik3ca (phosphatidylinositol-4,5-bisphosphate 3-kinase catalytic subunit alpha): ISO from CTD PMID:21173233
- Pik3cb (phosphatidylinositol-4,5-bisphosphate 3-kinase catalytic subunit beta): ISO from CTD PMID:21173233
- Pik3cd (phosphatidylinositol-4,5-bisphosphate 3-kinase catalytic subunit delta): ISO from CTD PMID:21173233
- Pik3cg (phosphatidylinositol-4,5-bisphosphate 3-kinase catalytic subunit gamma): ISO from CTD PMID:21173233
- Prdm1 (PR domain containing 1, with ZNF domain): disease progression, ISO PMID:22321048
- Prdx3 (peroxiredoxin 3): ISO from CTD PMID:16081686
- Prdx4 (peroxiredoxin 4): ISO from CTD PMID:16081686
- Prmt5 (protein arginine N-methyltransferase 5): ISO from CTD PMID:31123343
- Pten (phosphatase and tensin homolog): ISO from ClinVar PMID:17526800
- Rangap1 (RAN GTPase activating protein 1): ISO from CTD PMID:27150054
- Rps6kb1 (ribosomal protein S6 kinase B1): ISO from CTD PMID:19223503
- Sec31a (SEC31 homolog A, COPII coat complex component): ISO from CTD PMID:22474449
- Skp2 (S-phase kinase-associated protein 2): ISO from CTD PMID:18850583
- Smurf2 (SMAD specific E3 ubiquitin protein ligase 2): IAGP from MouseDO
- Sod2 (superoxide dismutase 2, mitochondrial): ISO from CTD PMID:16081686
- Sod3 (superoxide dismutase 3, extracellular): ISO from CTD PMID:16081686
- Syk (spleen tyrosine kinase): ISO from CTD PMID:33782605
- Tbl1xr1 (Tbl1x/y related 1): ISO from ClinVar PMID:16492805
- Trp53 (transformation related protein 53): IAGP from MouseDO
- Txnip (thioredoxin interacting protein): ISO from CTD PMID:16081686

Shown not to apply (1):
- Nfkbia (nuclear factor of kappa light polypeptide gene enhancer in B cells inhibitor, alpha): no association, ISO PMID:15198731

Disease: diffuse large B-cell lymphoma
A large B-cell lymphoma that is consisting of medium-sized to large B cells with a diffuse growth pattern.
Identifier: DOID:0050745
Synonyms: diffuse histiocytic lymphoma; diffuse histiocytic lymphomas; diffuse large cell lymphoma; diffuse large-cell lymphomas; diffuse large lymphoid lymphoma; DLBCL
Parent terms: is a large B-cell lymphoma
